GO term: myoblast fusion
Species: Xenopus tropicalis
Database: Gene Ontology annotations
Description: A process in which non-proliferating myoblasts fuse to existing fibers or to myotubes to form new fibers. A myoblast is a mononucleate cell type that, by fusion with other myoblasts, gives rise to the myotubes that eventually develop into skeletal muscle fibers.
Identifier: GO:0007520
Parent terms: is a syncytium formation by cell-cell fusion; part of myotube differentiation
Aspect: biological process
Evidence codes: IBA biological aspect of ancestor

Genes annotated directly (3):
- dock5 (dedicator of cytokinesis 5): involved in, IBA
- dock2 (dedicator of cytokinesis 2): involved in, IBA
- dock1 (dedicator of cytokinesis 1): involved in, IBA
